Disease: Waardenburg syndrome type 2A
Species: Drosophila melanogaster
Database: Alliance of Genome Resources disease annotations
Description: A Waardenburg syndrome characterized by pigmentary abnormalities of the hair, skin, and eyes, congenital sensorineural hearing loss, and absence of lateral displacement of the inner canthus of each eye that has material basis in heterozygous mutation in the MITF gene on chromosome 3p13.
Identifier: DOID:0110950
Synonyms: Waardenburg syndrome, type IIA; Waardenburg syndrome without dystopia canthorum; WS2A
Parent terms: is a digenic disease; is a Waardenburg Syndrome Type 2
Evidence codes: IEA electronic annotation

Associated genes (1):
- Mitf (mitf): implicated via orthology, IEA based on MITF (Hsa), Mitf (Mmu)
